Kinase: MET (MET proto-oncogene, receptor tyrosine kinase)
Organism: Homo sapiens
Source: PTMsigDB
Category: kinase substrate sites from in vitro kinase-to-phosphosite screens

Substrates and sites (64):
- RPL27 (ribosomal protein L27): Y49
- TLN1 (talin 1): Y127
- RO60 (Ro60, Y RNA binding protein): Y23
- SF3A3 (splicing factor 3a subunit 3): Y479
- DSP (desmoplakin): Y56
- USO1 (USO1 vesicle transport factor): Y655
- KATNB1 (katanin regulatory subunit B1): Y382
- SUGT1 (SGT1 assembly cochaperone of MIS12 kinetochore complex): Y251
- CAP1 (cyclase associated actin cytoskeleton regulatory protein 1): Y43
- CASC3 (CASC3 exon junction complex subunit): Y263
- SH2D4A (SH2 domain containing 4A): Y131
- MTA2 (metastasis associated 1 family member 2): Y437
- LDHB (lactate dehydrogenase B): Y240
- OSBP (oxysterol binding protein): Y767
- ADD3 (adducin 3): Y389
- RANBP3 (RAN binding protein 3): Y47
- DBI (diazepam binding inhibitor, acyl-CoA binding protein): Y29; Y32
- ACBD3 (acyl-CoA binding domain containing 3): Y492
- ACP1 (acid phosphatase 1): Y132; Y143
- CCDC86 (coiled-coil domain containing 86): Y109
- TOM1 (target of myb1 membrane trafficking protein): Y341
- PRKCD (protein kinase C delta): Y630
- RNPS1 (RNA binding protein with serine rich domain 1): Y168
- SPART (spartin): Y628
- RPRD2 (regulation of nuclear pre-mRNA domain containing 2): Y832
- POLR2I (RNA polymerase II subunit I): Y111
- RAB7A (RAB7A, member RAS oncogene family): Y183
- MET (MET proto-oncogene, receptor tyrosine kinase): Y1365; Y1003
- MYDGF (myeloid derived growth factor): Y102
- H0Y6A0: Y196
- NAXE (NAD(P)HX epimerase): Y152
- TFG (trafficking from ER to golgi regulator): Y388; Y395
- EIF3L (eukaryotic translation initiation factor 3 subunit L): Y36
- PXN (paxillin): Y88
- HSP90AB1 (heat shock protein 90 alpha family class B member 1): Y484
- COPB2 (coat protein complex I subunit beta 2): Y765
- SLK (STE20 like kinase): Y1194
- CAST (calpastatin): Y701
- ADA (adenosine deaminase): Y249
- RPL7 (ribosomal protein L7): Y82
- RPL9 (ribosomal protein L9): Y180
- CLINT1 (clathrin interactor 1): Y159
- SRSF2 (serine and arginine rich splicing factor 2): Y3
- ATIC (5-aminoimidazole-4-carboxamide ribonucleotide formyltransferase/IMP cyclohydrolase): Y289; Y292
- STAT3 (signal transducer and activator of transcription 3): Y705
- CEP170 (centrosomal protein 170): Y532
- MATR3 (matrin 3): Y250
- SPTBN1 (spectrin beta, non-erythrocytic 1): Y493
- CLTC (clathrin heavy chain): Y1477
- HDLBP (high density lipoprotein binding protein): Y40
- RPL30 (ribosomal protein L30): Y74
- PGK1 (phosphoglycerate kinase 1): Y48
- MAPRE1 (microtubule associated protein RP/EB family member 1): Y268
- MYH9 (myosin heavy chain 9): Y151
- PDLIM1 (PDZ and LIM domain 1): Y321
- EIF3C (eukaryotic translation initiation factor 3 subunit C): Y148
- GEMIN8 (gem nuclear organelle associated protein 8): Y179
- SCAMP3 (secretory carrier membrane protein 3): Y35
- TBL1XR1 (TBL1X/Y related 1): Y446
- PGAM1 (phosphoglycerate mutase 1): Y92
- PABPC1 (poly(A) binding protein cytoplasmic 1): Y291; Y297
- SPTLC2 (serine palmitoyltransferase long chain base subunit 2): Y557
- CAPZB (capping actin protein of muscle Z-line subunit beta): Y232
- HNRNPH1 (heterogeneous nuclear ribonucleoprotein H1): Y276
